Organism: Homo sapiens
Source: Harmonizome dataset HMDB Metabolites of Enzymes
Set type: metabolite
Association: protein-metabolite associations by manual literature curation
Measurement: association by literature curation

Genes (34):
- APOA1 (apolipoprotein A1)
- APOA4 (apolipoprotein A4)
- APOA5 (apolipoprotein A5)
- APOB (apolipoprotein B)
- APOC3 (apolipoprotein C3)
- APOE (apolipoprotein E)
- CD36 (CD36 molecule (CD36 blood group))
- CEL (carboxyl ester lipase)
- CES1 (carboxylesterase 1)
- CETP (cholesteryl ester transfer protein)
- CPT1A (carnitine palmitoyltransferase 1A)
- CPT1B (carnitine palmitoyltransferase 1B)
- CPT2 (carnitine palmitoyltransferase 2)
- DGAT1 (diacylglycerol O-acyltransferase 1)
- DGAT2 (diacylglycerol O-acyltransferase 2)
- LIPA (lipase A, lysosomal acid type)
- LIPC (lipase C, hepatic type)
- LIPE (lipase E, hormone sensitive type)
- LIPF (lipase F, gastric type)
- LIPG (lipase G, endothelial type)
- LPL (lipoprotein lipase)
- MGLL (monoglyceride lipase)
- MOGAT1 (monoacylglycerol O-acyltransferase 1)
- MOGAT2 (monoacylglycerol O-acyltransferase 2)
- MOGAT3 (monoacylglycerol O-acyltransferase 3)
- MTTP (microsomal triglyceride transfer protein)
- P4HB (prolyl 4-hydroxylase subunit beta)
- PLB1 (phospholipase B1)
- PNLIP (pancreatic lipase)
- PNLIPRP1 (pancreatic lipase related protein 1)
- PNLIPRP2 (pancreatic lipase related protein 2 (gene/pseudogene))
- PNPLA3 (patatin like domain 3, 1-acylglycerol-3-phosphate O-acyltransferase)
- PNPLA4 (patatin like domain 4, phospholipase and triacylglycerol lipase)
- SLC27A1 (solute carrier family 27 member 1)

Gene set: TG(20:0/20:3(5Z,8Z,11Z)/20:5(5Z,8Z,11Z,14Z,17Z))
Link: http://www.hmdb.ca/metabolites/HMDB45811
